# cortical actin cytoskeleton

Organism: Gallus gallus
Source: Gene Ontology annotations
Aspect: cellular component
Evidence codes: IBA biological aspect of ancestor; IDA direct assay; IEA electronic annotation; ISS sequence or structural similarity

The portion of the actin cytoskeleton, comprising filamentous actin and associated proteins, that lies just beneath the plasma membrane.

Genes annotated directly (6):
- LLGL1 (LLGL1, scribble cell polarity complex component): is active in, IBA | located in, IEA
- PDLIM7 (PDZ and LIM domain 7): located in, IDA (part of epicardium) PMID:16880269
- PPP1R19B (protein phosphatase 1 regulatory subunit 19B): is active in, IBA | located in, IEA
- SHROOM2 (shroom family member 2): colocalizes with, IEA | is active in, IBA
- SLC2A1 (solute carrier family 2 member 1): located in, IEA; ISS
- SPTBN1 (spectrin beta, non-erythrocytic 1): is active in, IBA | located in, IEA

Genes annotated directly: located in, IEA (11):
CAP1 MED28 MTSS1L EEF1A1 DLC1 MYO1A NF2 LANCL2 DFNB59 RDX PLEKHH2

Genes annotated directly: is active in, IBA (26):
- DBNL (drebrin like)
- LLGL2 (LLGL2, scribble cell polarity complex component)
- CTTN (cortactin)
- SPTB (spectrin beta, erythrocytic)
- DBN1 (drebrin 1)
- HCLS1 (hematopoietic cell-specific Lyn substrate 1)
- GMFB (glia maturation factor beta)
- LOC421441 (spectrin beta chain, brain 4-like)
- HIP1 (huntingtin interacting protein 1)
- PPP1R19L (protein phosphatase 1 regulatory subunit 9 like)
- CAPZB (capping actin protein of muscle Z-line beta subunit)
- PPP1R9A (protein phosphatase 1 regulatory subunit 9A)
- LOC107056280 (drebrin-like)
- SPTAN1 (spectrin alpha, non-erythrocytic 1)
- ACTN2 (actinin alpha 2)
- WDR1 (WD repeat domain 1)
- SPTBN5 (spectrin beta, non-erythrocytic 5)
- SHROOM1 (shroom family member 1)
- HIP1R (huntingtin interacting protein 1 related)
- ACTN1 (actinin, alpha 1)
- ACTN4 (actinin, alpha 4)
- SHROOM3 (shroom family member 3)
- SPTBN2 (spectrin beta, non-erythrocytic 2)
- MLPH (melanophilin)
- SAMD14 (sterile alpha motif domain containing 14)
- MYRIP (myosin VIIA and Rab interacting protein)

Genes annotated directly: colocalizes with, IEA (6):
AKAP13, CDH2, GSN, RAPGEF3, CLDN5, CDH1

Further genes annotated to more specific terms (8):
RTKN MYH9 PRKCB KRT24 VCL FCHSD1 ANLN MAEA

Identifier: GO:0030864
Parent terms: is a cortical cytoskeleton; part of actin cytoskeleton
Child terms with annotated genes: actomyosin contractile ring (4); spectrin (4); actin cap (1); cuticular plate (3); terminal web (3)
